LINC02245
Homo sapiens, Enrichr library lncHUB lncRNA Co-Expression

Set type: genes whose expression correlates most with the named gene across public RNA-seq samples
Resource: https://amp.pharm.mssm.edu/lnchub/

Genes (100):
ARHGAP25 CD37 DOK3 ERFL ICAM3 HVCN1 IRF8 SEPTIN1 CD79A DTX1 CD79B MFNG CD19 TNFRSF17 BLK CD180 SP140 CSK BATF TLR10 GTSF1L IL16 GRAP PAX5 MEF2B
FCER2 FCRL2 SCIMP CORO1A IL21R TIGIT FCMR FCRL3 PLA2G2D MCOLN2 NIBAN3 ARHGAP30 VPREB3 ELL3 CD48 TIPE2 TCL1A EAF2 ZC3H12D DNAJC5B LIMD2 FCRL5 LILRA4 CD22 NCF1
RHOH KLHL6 POU2F2 CD72 HCST SLAMF6 CD27 GCSAM HMHB1 IL12RB1 PTPRCAP LY9 CNR2 AICDA MS4A1 BFSP2 TLR9 EBI3 GNGT2 RASAL3 TNFRSF13B RAC2 DCANP1 WAS CLECL1
SIT1 SHISA8 NFKBID BTK SPMIP7 VAV1 GP1BA HLA-DOB MAP4K1 CLEC17A SASH3 WDFY4 P2RX5 CD83 PRDM15 HCLS1 BORCS8-MEF2B SHISAL2A TNFRSF13C TIFAB KBTBD8 NLRP11 LAT2 SH2B2 POU2AF1
